Organism: Canis lupus familiaris
Source: Gene Ontology annotations
Aspect: biological process
Further genes annotated only to more specific terms: 595
Evidence codes: IBA biological aspect of ancestor; IEA electronic annotation; ISS sequence or structural similarity

Genes annotated directly (4):
- CLU (clusterin): involved in, IEA; ISS
- SOX9 (SRY-box transcription factor 9): involved in, ISS
- CXCL10 (C-X-C motif chemokine ligand 10): involved in, ISS; IEA
- GHRL (ghrelin and obestatin prepropeptide): involved in, ISS; IEA

Genes annotated directly: involved in, IEA (47):
- DNAJA3 (DnaJ heat shock protein family (Hsp40) member A3)
- COL18A1 (collagen type XVIII alpha 1 chain)
- TMIGD1 (transmembrane and immunoglobulin domain containing 1)
- AVPR1B (arginine vasopressin receptor 1B)
- ADGRG1 (adhesion G protein-coupled receptor G1)
- NGFR (nerve growth factor receptor)
- CCDC88A (coiled-coil domain containing 88A)
- BIRC7 (baculoviral IAP repeat containing 7)
- ERBB2 (erb-b2 receptor tyrosine kinase 2)
- TIAL1 (TIA1 cytotoxic granule associated RNA binding protein like 1)
- NPM1 (nucleophosmin 1)
- ARG1 (arginase 1)
- TFAP2A (transcription factor AP-2 alpha)
- HRAS (HRas proto-oncogene, GTPase)
- DVL2 (dishevelled segment polarity protein 2)
- PKD2 (polycystin 2, transient receptor potential cation channel)
- MEAK7 (MTOR associated protein, eak-7 homolog)
- BMPR2 (bone morphogenetic protein receptor type 2)
- SOS1 (SOS Ras/Rac guanine nucleotide exchange factor 1)
- INHA (inhibin subunit alpha)
- MZB1 (marginal zone B and B1 cell specific protein)
- TRNP1 (TMF1 regulated nuclear protein 1)
- ATG13 (autophagy related 13)
- JTB (jumping translocation breakpoint)
- CXCL11 (C-X-C motif chemokine ligand 11)
- TCFL5 (transcription factor like 5)
- SQLE (squalene epoxidase)
- SIX3 (SIX homeobox 3)
- NACC1 (nucleus accumbens associated 1)
- LOC612523 (EP300-interacting inhibitor of differentiation 2)
- SHH (sonic hedgehog signaling molecule)
- PID1 (phosphotyrosine interaction domain containing 1)
- NKX3-1 (NK3 homeobox 1)
- A0A8I3NQX9
- ERBB3 (erb-b2 receptor tyrosine kinase 3)
- FES (FES proto-oncogene, tyrosine kinase)
- MDM4 (MDM4 regulator of p53)
- FOXM1 (forkhead box M1)
- EMILIN1 (elastin microfibril interfacer 1)
- SAV1 (salvador family WW domain containing protein 1)
- NACC2 (NACC family member 2)
- CADM4 (cell adhesion molecule 4)
- KCNH1 (potassium voltage-gated channel subfamily H member 1)
- CDK6 (cyclin dependent kinase 6)
- KIT (KIT proto-oncogene, receptor tyrosine kinase)
- KSR1 (kinase suppressor of ras 1)
- JAG2 (jagged canonical Notch ligand 2)

Genes annotated directly: involved in, IBA; IEA (15):
- TFAP2D (transcription factor AP-2 delta)
- JUNB (JunB proto-oncogene, AP-1 transcription factor subunit)
- TNFRSF9 (TNF receptor superfamily member 9)
- TGFB3 (transforming growth factor beta 3)
- TFAP2E (transcription factor AP-2 epsilon)
- ECRG4 (ECRG4 augurin precursor)
- JUND (JunD proto-oncogene, AP-1 transcription factor subunit)
- C1orf56
- TFAP2B (transcription factor AP-2 beta)
- JUN (Jun proto-oncogene, AP-1 transcription factor subunit)
- TGFB1 (transforming growth factor beta 1)
- TGFB2 (transforming growth factor beta 2)
- SMIM22 (small integral membrane protein 22)
- TFAP2C (transcription factor AP-2 gamma)
- ALK (ALK receptor tyrosine kinase)

Genes annotated directly: involved in, IBA (8):
- BCL6B (BCL6B transcription repressor)
- BRICD5 (BRICHOS domain containing 5)
- GKN2 (gastrokine 2)
- STAT2 (signal transducer and activator of transcription 2)
- STAT3 (signal transducer and activator of transcription 3)
- STAT4 (signal transducer and activator of transcription 4)
- STAT5A (signal transducer and activator of transcription 5A)
- STAT6 (signal transducer and activator of transcription 6)

GO term: regulation of cell population proliferation
Any process that modulates the frequency, rate or extent of cell proliferation.
Identifier: GO:0042127
Parent terms: is a regulation of cellular process
Regulates: regulates cell population proliferation
Child terms with annotated genes: positive regulation of cell population proliferation (378); negative regulation of cell population proliferation (246); regulation of mesenchymal cell proliferation (7); regulation of skeletal muscle cell proliferation (10); regulation of osteoblast proliferation (10); regulation of fibroblast proliferation (25); regulation of smooth muscle cell proliferation (49); regulation of epithelial cell proliferation (126); regulation of cardiac muscle cell proliferation (10); regulation of glial cell proliferation (7); regulation of cell proliferation involved in tissue homeostasis (1); regulation of fat cell proliferation (2); regulation of leukocyte proliferation (118); regulation of hair follicle cell proliferation (1); regulation of cell proliferation in bone marrow (2); regulation of stem cell proliferation (21); regulation of glomerular mesangial cell proliferation (4); regulation of mammary stem cell proliferation (1); regulation of cell proliferation involved in heart morphogenesis (5); regulation of neural precursor cell proliferation (27); regulation of myoblast proliferation (7)
